MYRFL (myelin regulatory factor like)
Homo sapiens, ChEA3 tissue library, innate immunity

Content: genes co-expressed with the factor in samples of this tissue

Co-expressed genes (300):
RP11-795A2.3, RP11-795A2.2, CTC-457E21.4, AIFM1P1, RP11-972P1.8, AC004941.5, MYBPC1, RP4-800O15.3, KB-1205A7.1, NDUFAF4P4, RP1-131F15.2, AC008264.4, AC068724.1, ALG1L3P, RP5-1106H14.1, AC066692.3, FAM170A, RP11-293B20.2, H4C10P, RP11-8P13.1, LRIT2, MAGEA9B, TERF1P5, NDUFA3P1, RP11-176H8.3,
RP3-405J10.5, RP11-330C7.3, GREP1, KCNK12, RP11-114F3.5, CH507-152C13.4, RPL7P25, RP11-177A2.5, CTD-2017C7.3, SLC25A15P5, RP11-39E3.4, RP11-382B18.3, CRYZP1, GPR52, YWHAEP7, HMGB3P22, SFTPA2, CTB-102L5.4, DPY19L1P2, RP11-631M21.7, UPF3AP3, PDCD5P2, RP11-578F21.1, FAM32BP, RP11-10K17.3,
OR7E97P, FMO6P, B3GALNT1P1, EXTL1, RPL18P10, RP3-415N12.1, CYP4F60P, AL355480.4, ST7, RP11-259P15.1, RPL9P30, HNRNPA1P64, RPL7P26, UPK3BP1, GAPDHP62, AC016894.1, SPINK2, TTLL6, RP11-151F5.2, AC007881.4, CLNK, LEAP2, MARCHF10, MRPL30P1, RP11-298A10.1,
RPL29P33, RPL17P22, TTC3P1, CYP4F32P, RP11-1415C14.3, SHCBP1L, FAM241B, AMD1P3, AC133965.1, TPI1P3, PAX4, NPM1P23, BIN2P1, CYP4F62P, ANKRD20A4P, GPR31, ARGFX, CYP2F2P, HIF3A, SFXN4, WNT4, HARBI1, RP11-77K12.7, RP11-397E7.1, ATP5MFP6,
ZNF485, ELOCP19, AC023491.2, ZNF816, ZC3HAV1L, C17orf100, DND1, RP5-1021I20.4, MYADML, LDHBP1, IQCB2P, KATNA1, KATNBL1P1, CLEC9A, PFN1P8, RP11-454F8.2, CYP2W1, ANKRD34C, NPIPB8, AC002400.1, ALG1L2, ACTG1P23, RPL29P14, PIK3C2G, NKPD1,
STRA6, AC004076.7, FAM227B, RPL10P14, SMIM18, TAF9BP1, CTSE, PAH, LRRC37A6P, PHB1P19, RP11-266L9.1, RP11-1079J22.1, RP11-124L9.1, RP11-193H5.2, C3orf52, STPG4, APOF, AC004453.8, AC104451.2, AMIGO3, SLC29A2, FAR2P3, ATP13A5, ELF5, PLEKHM3,
AC097523.1, TPTEP1, RPS19P3, RPS15AP16, TMEM101, RP11-260N14.1, CNFN, DEUP1, HTATSF1P2, MESP2, AC016734.2, DCLRE1C, MRPL53P1, P2RY14, TRDN, ORC3, PBOV1, TUBA5P, RP11-492D6.3, XXBAC-BCX105D18.9, CDK4P1, OVCH2, TMOD4, FANCM, ERP27,
GTF3C2, CCSER1, TMPRSS7, SNAP47, RP11-114G11.3, RAD51B, RP1-27O5.3, RP11-941H19.1, MTFR1L, RP1-292B18.1, PMS2P9, GOT2P2, CTD-2012J19.1, RPS7P15, TRGV3, ZSCAN4, ZNF563, TMEM221, NPM1P37, RPS26P11, FAM181B, GOT2P3, ZNF700, HIF1AN, PPEF1,
TAF11, CEACAM3, ZNF780B, PRMT1P1, ZNF304, BRDT, PPIAL4E, XDH, CNR2, USP9YP3, AASDH, CYP4F25P, RP5-1028K7.3, FOXB1, SLC36A3, RP11-203I2.2, KCNJ16, SLC7A13, AOC4P, COG2, AC005086.3, FAM86B1, UGT3A1, U47924.6, RP3-342P20.2,
AC105052.1, FAM180A, TRAPPC9, LA16C-306E5.2, CRIP3, LLNLF-173C4.1, GPN1, RP11-195B21.3, HCFC2, SLC7A9, LGR6, TRMT2B, IAPP, IMPG2, TSACC, ABCG5, CEP128, HAUS4, FTH1P4, DUS4L, CLDN19, SNX25, PRH1, XAGE5, ARGFXP1,
FAM234A, MISP, CYP2E1, ZNF324B, FASTKD2, CYP4B1, DNASE1L3, JKAMP, VCF1, MTERF1, TAGLN2P1, MARS2, AKNAD1, SAMD7, GALT, SHOC1, RPL15P2, SPDYE21, HLA-DOB, ENO4, CTD-2583A14.10, ZNF91, GRAMD2A, TUBGCP4, NDRG3,
RNF32, CLDN15, RP11-111F16.2, RP11-974F13.5, OAT, DNA2, PRUNE1, ZNF468, NOA1, RP11-20O24.4, NYAP2, METTL25, RP11-124D2.7, WDR4, PTGES2, RP11-570L14.1, CPNE3, ACSM6, TGDS, ZNF511-PRAP1, AL513412.1, ACTG1P4, PRSS40A, FAM86C2P, HLA-DRB2
